Organism: Homo sapiens
Source: Enrichr library Rare Diseases AutoRIF Gene Lists
Set type: genes associated with a disease
Resource: https://amp.pharm.mssm.edu/geneshot/

Genes (24):
- RET (ret proto-oncogene)
- VCP (valosin containing protein)
- FCRL2 (Fc receptor like 2)
- CCL17 (C-C motif chemokine ligand 17)
- CXCL13 (C-X-C motif chemokine ligand 13)
- FCRL3 (Fc receptor like 3)
- FCRL5 (Fc receptor like 5)
- TNFSF13B (TNF superfamily member 13b)
- HLA-A (major histocompatibility complex, class I, A)
- TNF (tumor necrosis factor)
- CXCR3 (C-X-C motif chemokine receptor 3)
- ABO (ABO, alpha 1-3-N-acetylgalactosaminyltransferase and alpha 1-3-galactosyltransferase)
- CCL2 (C-C motif chemokine ligand 2)
- CKAP4 (cytoskeleton associated protein 4)
- FCRL1 (Fc receptor like 1)
- C2 (complement C2)
- SRC (SRC proto-oncogene, non-receptor tyrosine kinase)
- CD4 (CD4 molecule)
- CCL22 (C-C motif chemokine ligand 22)
- TYR (tyrosinase)
- CD68 (CD68 molecule)
- MYC (MYC proto-oncogene, bHLH transcription factor)
- FYN (FYN proto-oncogene, Src family tyrosine kinase)
- CXCL10 (C-X-C motif chemokine ligand 10)

Gene list: Cryoglobulinemia familial mixed
